Relations of Homo sapiens CD300H in curated interaction databases, through Pathway Commons

CD300H interacts with HCST (IntAct) [PMID 26221034]; TYROBP (IntAct) [PMID 26221034].